GO term: negative regulation of the force of heart contraction involved in baroreceptor response to increased systemic arterial blood pressure
Species: Rattus norvegicus
Database: Gene Ontology annotations
Description: Any process that decreases the force with which the cardiac muscles of the heart pump blood through the circulatory system as a result of the baroreceptor response to increased blood pressure.
Identifier: GO:0001986
Synonyms: decreased force of heart contraction during baroreceptor response to increased systemic arterial blood pressure; decreased strength of cardiac contraction during baroreceptor response to increased blood pressure
Parent terms: is a negative regulation of heart contraction; part of baroreceptor response to increased systemic arterial blood pressure
Aspect: biological process
Evidence codes: ISO sequence orthology

Genes annotated directly (1):
- Adra1d (adrenoceptor alpha 1D): acts upstream of or within, ISO
